# oocyte/zygote/embryo maturation arrest 25

Organism: Homo sapiens
Source: Rat Genome Database disease ontology annotations
Evidence codes: IAGP association of genotype and phenotype

An oocyte/zygote/embryo maturation arrest that is characterized by female infertility due to embryo maturation arrest and that has material basis in heterozygous mutation in the NLRP7 gene on chromosome 19q13.42.

Genes annotated directly (1):
- NLRP7 (NLR family pyrin domain containing 7): IAGP from OMIM; IAGP from ClinVar PMID:25741868; IAGP from ClinVar PMID:37148315

Identifier: DOID:0061327
Synonyms: OZEMA25
Parent terms: is a autosomal dominant disease; is a oocyte/zygote/embryo maturation arrest; is a Female Infertility
